Organism: Aspergillus nidulans FGSC A4
Source: Gene Ontology annotations
Aspect: biological process
Evidence codes: IEA electronic annotation

Genes annotated directly (2):
- ANIA_03702 (leucine--tRNA ligase CDC60): involved in, IEA
- sec13 (GTPase-activating protein SEC13): involved in, IEA

Further genes annotated to more specific terms (15):
ANIA_00167, ANIA_00439, ANIA_00953, ANIA_04518, ANIA_04598, ANIA_05889, ANIA_06590, ANIA_07695, ANIA_08701, ANIA_08796, ANIA_10564, iml1, npr3, psrA, rhbA

GO term: regulation of TORC1 signaling
Any process that modulates the frequency, rate or extent of TORC1 signaling.
Identifier: GO:1903432
Synonyms: regulation of TORC1 signal transduction
Parent terms: is a regulation of TOR signaling
Regulates: regulates TORC1 signaling
Child terms with annotated genes: negative regulation of TORC1 signaling (8); positive regulation of TORC1 signaling (9)
